Organism: Homo sapiens
Source: miEAA, HMDD precursor

microRNAs (5):
hsa-mir-142, hsa-mir-373, hsa-let-7b, hsa-let-7f-5p, hsa-mir-372

microRNA set: Endometrial Stromal Sarcoma
